# HNRNPLL (heterogeneous nuclear ribonucleoprotein L like) (part 1 of 3)

Organism: Homo sapiens
Source: TFLink, small- and large-scale evidence

Targets (10615):
A1BG AAAS AACS AADAT AAGAB AAK1 AAMDC AAMP AANAT AAR2 AARS1 AARS2 AARSD1 AASDH AASDHPPT AATF ABAT ABCA1 ABCA2 ABCA3 ABCA5 ABCA7 ABCA8 ABCB10 ABCB6
ABCB7 ABCB8 ABCB9 ABCC1 ABCC10 ABCC11 ABCC12 ABCC3 ABCC6 ABCD1 ABCD3 ABCD4 ABCE1 ABCF1 ABCF3 ABCG1 ABCG2 ABCG4 ABHD1 ABHD10 ABHD11 ABHD12 ABHD13 ABHD14A ABHD14A-ACY1
ABHD14B ABHD15 ABHD16A ABHD17A ABHD17B ABHD18 ABHD2 ABHD3 ABHD4 ABHD5 ABHD6 ABHD8 ABI1 ABI2 ABITRAM ABL1 ABL2 ABLIM1 ABLIM2 ABLIM3 ABR ABRACL ABRAXAS1 ABRAXAS2 ABT1
ABTB2 ABTB3 ACAA1 ACAA2 ACAD10 ACAD11 ACAD8 ACAD9 ACADL ACADM ACADS ACADVL ACAP1 ACAP2 ACAP3 ACAT1 ACAT2 ACBD3 ACBD4 ACBD5 ACBD6 ACBD7 ACCS ACE ACER2
ACER3 ACHE ACIN1 ACKR2 ACLY ACO1 ACO2 ACOT11 ACOT13 ACOT7 ACOT9 ACOX3 ACOXL ACP1 ACP2 ACP4 ACP6 ACSF2 ACSF3 ACSL1 ACSL3 ACSL4 ACSL6 ACSS1 ACSS2
ACSS3 ACTA1 ACTA2 ACTB ACTG1 ACTL6A ACTL6B ACTMAP ACTN1 ACTN3 ACTN4 ACTR10 ACTR1A ACTR1B ACTR2 ACTR3 ACTR3B ACTR3C ACTR5 ACTR6 ACTR8 ACVR1 ACVR1B ACVR1C ACVR2A
ACY1 ACYP1 ACYP2 ADA ADAM10 ADAM11 ADAM15 ADAM17 ADAM22 ADAM23 ADAM33 ADAM9 ADAMTS1 ADAMTS15 ADAMTS16 ADAMTS17 ADAMTS19 ADAMTS3 ADAMTS6 ADAMTSL2 ADAMTSL3 ADAMTSL4 ADAMTSL5 ADAP1 ADAP2
ADAR ADARB1 ADAT1 ADAT2 ADAT3 ADCK5 ADCY1 ADCY4 ADCY5 ADCY6 ADCY7 ADCY9 ADCYAP1 ADD1 ADD3 ADGB ADGRA3 ADGRB3 ADGRE3 ADGRE5 ADGRF3 ADGRG6 ADGRL1 ADGRL2 ADGRV1
ADH5 ADHFE1 ADI1 ADIG ADIPOR1 ADIPOR2 ADK ADM ADNP ADNP2 ADO ADORA2A ADPGK ADPRH ADPRM ADPRS ADRA1A ADRA1D ADRA2A ADRA2C ADRM1 ADSL ADSS1 ADSS2 AEBP2
AEN AFAP1 AFAP1L1 AFAP1L2 AFF1 AFF4 AFG1L AFG2A AFG2B AFG3L2 AFMID AFTPH AGAP1 AGAP2 AGAP3 AGBL2 AGBL3 AGBL4 AGBL5 AGFG1 AGFG2 AGGF1 AGK AGL AGMAT
AGO1 AGO2 AGO3 AGPAT1 AGPAT2 AGPAT3 AGPAT5 AGPS AGRN AGT AGTPBP1 AGTR1 AGTRAP AHCTF1 AHCY AHCYL1 AHCYL2 AHDC1 AHI1 AHNAK AHRR AHSA1 AHSA2P AIF1L AIFM1
AIFM2 AIG1 AIMP1 AIRIM AJUBA AK1 AK2 AK3 AK4 AK5 AK6 AK7 AK9 AKAIN1 AKAP1 AKAP10 AKAP11 AKAP12 AKAP13 AKAP17A AKAP19 AKAP3 AKAP5 AKAP7 AKAP8
AKAP8L AKAP9 AKIP1 AKIRIN1 AKIRIN2 AKR1A1 AKR1B1 AKR7A2 AKT1S1 AKT2 AKTIP ALAD ALCAM ALDH16A1 ALDH18A1 ALDH1B1 ALDH1L1 ALDH1L2 ALDH2 ALDH4A1 ALDH5A1 ALDH6A1 ALDH7A1 ALDH9A1 ALDOA
ALDOC ALG1 ALG10 ALG10B ALG11 ALG12 ALG13 ALG14 ALG1L1P ALG2 ALG3 ALG5 ALG6 ALG8 ALG9 ALKAL2 ALKBH2 ALKBH3 ALKBH4 ALKBH5 ALKBH6 ALKBH7 ALKBH8 ALMS1 ALOX12B
ALOX5 ALOXE3 ALPL ALS2 ALX4 ALYREF AMACR AMBRA1 AMD1 AMDHD1 AMDHD2 AMER1 AMFR AMIGO2 AMMECR1L AMN AMN1 AMOT AMOTL2 AMPD2 AMPD3 AMT AMZ2 ANAPC10 ANAPC11
ANAPC13 ANAPC15 ANAPC16 ANAPC2 ANAPC4 ANAPC5 ANG ANGEL1 ANGEL2 ANGPTL4 ANGPTL6 ANK1 ANK3 ANKAR ANKDD1A ANKEF1 ANKFY1 ANKH ANKHD1 ANKHD1-EIF4EBP3 ANKIB1 ANKLE2 ANKMY1 ANKMY2 ANKRA2
ANKRD10 ANKRD11 ANKRD12 ANKRD13A ANKRD13B ANKRD13C ANKRD13C-DT ANKRD13D ANKRD16 ANKRD17 ANKRD18A ANKRD18B ANKRD20A3P ANKRD20A4P ANKRD23 ANKRD24 ANKRD27 ANKRD28 ANKRD31 ANKRD34A ANKRD34B ANKRD35 ANKRD36 ANKRD36B ANKRD36C
ANKRD37 ANKRD39 ANKRD40 ANKRD42 ANKRD44 ANKRD45 ANKRD49 ANKRD50 ANKRD52 ANKRD53 ANKRD54 ANKRD6 ANKRD9 ANKS1A ANKS1B ANKS6 ANKZF1 ANO10 ANO3 ANO6 ANO7 ANO9 ANP32A ANP32B ANP32E
ANPEP ANTXR1 ANTXR2 ANXA11 ANXA2 ANXA2R ANXA3 ANXA4 ANXA6 ANXA7 AOPEP AP1AR AP1G1 AP1G2 AP1M1 AP1M2 AP1S2 AP2A1 AP2A2 AP2B1 AP2M1 AP2S1 AP3B1 AP3B2 AP3D1
AP3M1 AP3M2 AP3S1 AP3S2 AP4B1 AP4E1 AP4M1 AP4S1 AP5M1 AP5S1 AP5Z1 APBA1 APBA2 APBA3 APBB1 APBB1IP APBB2 APC APCDD1 APEH APEX1 APEX2 APH1A APH1B API5
APIP APLF APLP1 APLP2 APMAP APOA1 APOB APOBEC3C APOBEC3D APOC4 APOLD1 APOO APOOL APP APPBP2 APPL1 APRT APTX AQP11 AQP4 AQP7 AQR ARAP1 ARAP2 ARAP3
ARB2A ARCN1 AREL1 ARF1 ARF3 ARF4 ARF5 ARF6 ARFGAP1 ARFGAP3 ARFGEF2 ARFIP1 ARFIP2 ARFRP1 ARG2 ARGLU1 ARHGAP1 ARHGAP10 ARHGAP11A ARHGAP11B ARHGAP12 ARHGAP17 ARHGAP19 ARHGAP21 ARHGAP22
ARHGAP23 ARHGAP24 ARHGAP25 ARHGAP26 ARHGAP27 ARHGAP28 ARHGAP29 ARHGAP31 ARHGAP32 ARHGAP33 ARHGAP4 ARHGAP40 ARHGAP42 ARHGAP44 ARHGAP45 ARHGAP5 ARHGAP6 ARHGAP9 ARHGEF1 ARHGEF11 ARHGEF17 ARHGEF18 ARHGEF19 ARHGEF26 ARHGEF28
ARHGEF3 ARHGEF37 ARHGEF39 ARHGEF40 ARHGEF7 ARHGEF9 ARID1A ARID1B ARID2 ARID3A ARID3B ARID3C ARID4A ARID4B ARID5A ARIH1 ARIH2 ARK2C ARK2N ARL1 ARL13B ARL14EP ARL14EPL ARL15 ARL16
ARL2 ARL2-SNX15 ARL2BP ARL3 ARL4A ARL4C ARL4D ARL5A ARL5B ARL6 ARL6IP4 ARL6IP5 ARL6IP6 ARL8A ARMC1 ARMC10 ARMC2 ARMC5 ARMC6 ARMC7 ARMC8 ARMC9 ARMH1 ARMH4 ARNT
ARNT2 ARPC1A ARPC1B ARPC2 ARPC3 ARPC4 ARPC4-TTLL3 ARPC5 ARPC5L ARPIN ARPIN-AP3S2 ARPP19 ARRB1 ARRB2 ARRDC1 ARRDC2 ARRDC3 ARSA ARSD ARSG ARSJ ARSK ART5 ARTN ARV1
ARVCF ARX ASAH1 ASAH2B ASAP1 ASAP2 ASAP3 ASB1 ASB13 ASB3 ASB6 ASB7 ASB8 ASCC1 ASCC2 ASCC3 ASDURF ASF1A ASF1B ASH1L ASH2L ASIC3 ASL ASNS ASNSD1
ASPDH ASPH ASPSCR1 ASRGL1 ASS1 ASTE1 ASTN2 ASXL1 ASXL2 ASXL3 ATAD1 ATAD2 ATAD2B ATAD3A ATAD3B ATAD5 ATAT1 ATF1 ATF2 ATF3 ATF4 ATF6 ATF7 ATF7-NPFF ATF7IP
ATF7IP2 ATG10 ATG101 ATG12 ATG13 ATG16L1 ATG16L2 ATG2A ATG2B ATG3 ATG4A ATG4B ATG4C ATG5 ATG7 ATG9A ATIC ATL1 ATL2 ATL3 ATM ATMIN ATN1 ATOH8 ATOSA
ATOSB ATOX1 ATP10D ATP11A ATP13A2 ATP13A3 ATP13A4 ATP1A1 ATP1B1 ATP1B3 ATP23 ATP2A1 ATP2A2 ATP2A3 ATP2B1 ATP2C1 ATP2C2 ATP4B ATP5F1A ATP5F1B ATP5F1C ATP5F1D ATP5F1E ATP5IF1 ATP5MC1
ATP5MC2 ATP5MC3 ATP5MF ATP5MF-PTCD1 ATP5MG ATP5MJ ATP5MK ATP5PB ATP5PD ATP5PO ATP6AP2 ATP6V0A1 ATP6V0A2 ATP6V0A4 ATP6V0B ATP6V0C ATP6V0D1 ATP6V1B1 ATP6V1B2 ATP6V1C1 ATP6V1C2 ATP6V1D ATP6V1E2 ATP6V1F ATP6V1G2
ATP6V1G2-DDX39B ATP6V1H ATP7A ATP7B ATP8A2 ATP8B1 ATP8B2 ATP8B3 ATP9B ATPAF1 ATPAF2 ATR ATRAID ATRIP ATRN ATRNL1 ATRX ATXN1 ATXN2 ATXN2L ATXN3 ATXN7 ATXN7L1 ATXN7L3 AUNIP
AUP1 AURKA AURKAIP1 AURKB AUTS2 AVEN AVL9 AVPI1 AXDND1 AXIN1 AXIN2 AXL AZI2 AZIN1 AZU1 B2M B3GALNT2 B3GALT6 B3GAT1 B3GAT2 B3GAT3 B3GLCT B3GNT2 B3GNT3 B3GNT4
B4GALNT1 B4GALNT2 B4GALNT4 B4GALT1 B4GALT3 B4GALT4 B4GALT5 B4GALT6 B4GALT7 B4GAT1 B9D1 B9D2 BABAM2 BACE1 BACH1 BACH2 BAD BAG1 BAG2 BAG3 BAG5 BAG6 BAHCC1 BAHD1 BAIAP2
BAIAP2L1 BAIAP2L2 BAIAP3 BAK1 BAMBI BANF1 BANK1 BANP BAP1 BAP18 BARD1 BARHL1 BATF3 BAZ1A BAZ1B BAZ2A BAZ2B BBC3 BBIP1 BBLN BBOF1 BBS1 BBS10 BBS12 BBS2
BBS4 BBS7 BBS9 BBX BCAM BCAP29 BCAP31 BCAR1 BCAR3 BCAS2 BCAS3 BCAS4 BCAT1 BCAT2 BCCIP BCDIN3D BCKDHA BCKDHB BCKDK BCL10 BCL2 BCL2L1 BCL2L11 BCL2L12 BCL2L13
BCL2L2 BCL6 BCL6B BCL7B BCL7C BCL9 BCOR BCORL1 BCR BCS1L BDKRB2 BDP1 BEAN1 BECN1 BEND3 BEND5 BEND6 BEND7 BEST1 BEST3 BET1 BEX1 BFSP1 BHLHE40 BHMT
BHMT2 BICD1 BICD2 BICDL1 BICRA BICRAL BIN1 BIN3 BIRC2 BIRC3 BIRC6 BIRC7 BLCAP BLM BLOC1S1 BLOC1S2 BLOC1S3 BLOC1S4 BLOC1S5 BLOC1S5-TXNDC5 BLOC1S6 BLTP1 BLTP2 BLTP3A BLVRA
BLVRB BLZF1 BMAL1 BMAL2 BMERB1 BMF BMI1 BMP1 BMP2K BMP4 BMP6 BMPER BMPR1A BMPR1B BMPR2 BMS1 BNIP1 BNIP2 BNIP3 BNIP3L BOD1 BOD1L1 BOLA1 BOLA3 BOP1
BORA BORCS5 BORCS7 BORCS7-ASMT BORCS8 BPGM BPHL BPNT2 BPTF BRAF BRAP BRAT1 BRCA1 BRCA2 BRCC3 BRD1 BRD10 BRD2 BRD3OS BRD4 BRD8 BRD9 BRF1 BRF2 BRI3
BRI3BP BRIP1 BRK1 BRME1 BRMS1 BRPF1 BRPF3 BRSK1 BRSK2 BRWD1 BSCL2 BSDC1 BSG BSN BTAF1 BTBD1 BTBD10 BTBD19 BTBD3 BTBD9 BTD BTF3 BTF3L4 BTG1 BTG3
BTK BTNL9 BTRC BUB1B BUB3 BUD13 BUD31 BZW1 BZW2 C10orf143 C10orf90 C11orf24 C11orf65 C11orf68 C11orf71 C11orf91 C11orf98 C12orf43 C12orf56 C12orf57 C12orf60 C12orf76 C14orf119 C14orf132 C14orf93
C15orf40 C15orf61 C16orf86 C16orf95 C17orf113 C17orf67 C17orf75 C18orf21 C18orf32 C18orf54 C19orf12 C19orf25 C19orf44 C19orf48P C19orf53 C19orf73 C1D C1GALT1 C1GALT1C1 C1GALT1C1L C1orf122 C1orf159 C1orf167 C1orf174 C1orf198
C1orf210 C1orf216 C1orf35 C1orf50 C1orf56 C1orf74 C1QBP C1QL1 C1QL3 C1QL4 C1QTNF6 C1RL C2 C21orf58 C21orf91 C22orf23 C22orf39 C22orf46P C2CD2 C2CD2L C2CD3 C2CD4A C2CD4B C2CD5 C2orf15
C2orf42 C2orf68 C2orf69 C2orf72 C2orf76 C2orf81 C2orf92 C3 C3AR1 C3orf22 C3orf38 C3orf52 C3orf80 C4orf33 C4orf36 C4orf46 C5orf15 C5orf22 C5orf24 C5orf34 C5orf63 C6orf120 C6orf136 C6orf141 C6orf47
C6orf62 C7orf25 C7orf57 C8orf33 C8orf44 C8orf48 C8orf58 C8orf76 C8orf82 C8orf88 C9 C9orf40 C9orf43 C9orf72 C9orf85 CA10 CA11 CA12 CA13 CA3 CA5A CA7 CA9 CAAP1 CAB39
CAB39L CABCOCO1 CABIN1 CABLES1 CACFD1 CACNA1D CACNA1E CACNA1G CACNA2D1 CACNA2D2 CACNA2D3 CACNB2 CACNB3 CACNG2 CACNG7 CACNG8 CACTIN CACYBP CAD CADM2 CADPS2 CAGE1 CALB1 CALB2 CALCOCO1
CALCOCO2 CALD1 CALHM2 CALHM6 CALM1 CALM2 CALM3 CALR3 CALU CAMK2B CAMK2G CAMK2N1 CAMKK1 CAMKK2 CAMKMT CAMKV CAMLG CAMSAP1 CAMSAP2 CAMSAP3 CAMTA1 CAMTA2 CAND1 CAND2 CANT1
CANX CAP1 CAPG CAPN1 CAPN10 CAPN12 CAPN15 CAPN5 CAPN7 CAPNS1 CAPRIN1 CAPRIN2 CAPS2 CAPZA2 CAPZB CARD10 CARD19 CARD8 CARF CARHSP1 CARINH CARM1 CARMIL1 CARMIL2 CARS2
CARTPT CASC3 CASD1 CASK CASKIN2 CASP3 CASP6 CASP7 CASP8 CASP9 CAST CASTOR1 CASTOR3P CASZ1 CAT CATSPERD CATSPERG CATSPERT CATSPERZ CAV1 CAVIN1 CBARP CBFA2T2 CBFB CBL
CBLL1 CBLN1 CBLN2 CBLN3 CBR1 CBR4 CBX1 CBX2 CBX3 CBX4 CBX5 CBX6 CBX7 CBX8 CC2D1A CC2D1B CC2D2B CCAR1 CCAR2 CCDC102A CCDC102B CCDC106 CCDC107 CCDC110 CCDC112
CCDC117 CCDC12 CCDC121 CCDC122 CCDC125 CCDC126 CCDC127 CCDC13 CCDC134 CCDC136 CCDC138 CCDC14 CCDC142 CCDC146 CCDC148 CCDC149 CCDC15 CCDC150 CCDC154 CCDC157 CCDC159 CCDC160 CCDC163 CCDC169 CCDC17
CCDC170 CCDC171 CCDC18 CCDC181 CCDC183 CCDC184 CCDC186 CCDC191 CCDC22 CCDC24 CCDC28B CCDC3 CCDC30 CCDC32 CCDC33 CCDC34 CCDC38 CCDC40 CCDC43 CCDC47 CCDC51 CCDC57 CCDC59 CCDC6 CCDC61
CCDC63 CCDC66 CCDC68 CCDC69 CCDC7 CCDC71 CCDC71L CCDC77 CCDC78 CCDC8 CCDC83 CCDC85C CCDC86 CCDC87 CCDC88A CCDC88B CCDC9 CCDC90B CCDC91 CCDC92 CCDC93 CCDC97 CCER1 CCER2 CCHCR1
CCKBR CCM2 CCM2L CCN1 CCN2 CCNA2 CCNB1 CCNB1IP1 CCNB2 CCND1 CCND2 CCND3 CCNDBP1 CCNE1 CCNE2 CCNG1 CCNG2 CCNH CCNI CCNJL CCNK CCNL1 CCNL2 CCNO CCNP
CCNQ CCNT1 CCNT2 CCNY CCNYL1 CCP110 CCPG1 CCR6 CCS CCSAP CCSER2 CCT2 CCT3 CCT4 CCT6A CCT6B CCT7 CCT8 CD164 CD22 CD24 CD247 CD274 CD276 CD2AP
CD2BP2 CD300LG CD320 CD37 CD47 CD58 CD59 CD63 CD68 CD74 CD83 CD9 CD99 CD99L2 CDA CDADC1 CDC123 CDC14A CDC14B CDC16 CDC20 CDC25A CDC25B CDC25C CDC26
CDC27 CDC37 CDC37L1 CDC42 CDC42BPA CDC42BPB CDC42EP1 CDC42EP2 CDC42EP3 CDC42EP4 CDC42SE1 CDC42SE2 CDC45 CDC50A CDC7 CDC73 CDCA2 CDCA3 CDCA4 CDCA5 CDCA7 CDCA7L CDCA8 CDH15 CDH16
CDH2 CDH24 CDH26 CDHR2 CDHR3 CDHR5 CDIN1 CDIPT CDK1 CDK10 CDK11A CDK11B CDK12 CDK13 CDK14 CDK16 CDK17 CDK18 CDK20 CDK2AP1 CDK2AP2 CDK4 CDK5 CDK5R1 CDK5R2
CDK5RAP1 CDK5RAP2 CDK5RAP3 CDK6 CDK7 CDK8 CDKL1 CDKL3 CDKL5 CDKN1A CDKN1B CDKN2A CDKN2AIP CDKN2C CDKN2D CDKN3 CDNF CDON CDR2 CDR2L CDS1 CDS2 CDT1 CDV3 CDYL2
CEACAM7 CEBPB CEBPG CEBPZ CEBPZOS CECR2 CELF1 CELF4 CELSR3 CEMIP CEMIP2 CEMP1 CENATAC CENPA CENPB CENPBD1P CENPC CENPE CENPF CENPH CENPI CENPK CENPL CENPM CENPO
CENPP CENPQ CENPS CENPS-CORT CENPT CENPU CENPW CENPX CEP104 CEP112 CEP120 CEP128 CEP131 CEP135 CEP152 CEP162 CEP164 CEP170 CEP170B CEP192 CEP20 CEP250 CEP290 CEP295 CEP350
CEP43 CEP44 CEP55 CEP57 CEP57L1 CEP63 CEP68 CEP70 CEP72 CEP76 CEP78 CEP83 CEP85 CEP95 CEPT1 CERCAM CERK CERKL CERS2 CERS4 CERS5 CERS6 CERT1 CES2 CETN2
CETN3 CFAP119 CFAP144 CFAP161 CFAP184 CFAP20 CFAP206 CFAP20DC CFAP210 CFAP251 CFAP263 CFAP276 CFAP298 CFAP298-TCP10L CFAP300 CFAP36 CFAP410 CFAP418 CFAP43 CFAP44 CFAP52 CFAP54 CFAP57 CFAP58 CFAP61
CFAP68 CFAP69 CFAP73 CFAP74 CFAP90 CFAP92 CFAP96 CFAP97 CFAP99 CFDP1 CFL1 CFL2 CFLAR CGB1 CGB7 CGGBP1 CGN CGRRF1 CH25H CHAC1 CHAC2 CHAF1A CHAF1B CHAMP1 CHCHD1
CHCHD10 CHCHD2 CHCHD3 CHCHD4 CHCHD6 CHCHD7 CHCT1 CHD1 CHD1L CHD2 CHD6 CHD7 CHD8 CHD9 CHDH CHEK1 CHEK2 CHERP CHFR CHGB CHIC2 CHID1 CHKA CHKB CHKB-CPT1B
CHLSN CHML CHMP1A CHMP1B CHMP2A CHMP2B CHMP3 CHMP4A CHMP4B CHMP4C CHMP5 CHMP6 CHMP7 CHN1 CHN2 CHORDC1 CHPF CHPF2 CHPT1 CHRAC1 CHRD CHRDL2 CHRNA4 CHRNA5 CHRNA7
CHRNB1 CHRNB2 CHST10 CHST11 CHST12 CHST13 CHST14 CHST15 CHST3 CHST6 CHSY1 CHSY3 CHTF8 CHTOP CHUK CHURC1 CHURC1-FNTB CIAO1 CIAO2B CIAO3 CIAPIN1 CIB2 CIBAR1 CIC CIDEB
CILK1 CIMAP1B CIMAP3 CIMIP2C CIMIP6 CINP CIP2A CIPC CIRBP CIRSR CISD1 CISD2 CISD3 CISH CIT CITED1 CITED2 CITED4 CIZ1 CKAP2 CKAP2L CKAP4 CKAP5 CKLF CKLF-CMTM1
CKMT2 CKS1B CKS2 CLASP1 CLASP2 CLASRP CLBA1 CLCC1 CLCN2 CLCN3 CLCN4 CLCN5 CLCN6 CLCN7 CLDN1 CLDN12 CLDN16 CLDN19 CLDN23 CLDN5 CLDN6 CLDND1 CLEC16A CLGN CLHC1
CLIC1 CLIC4 CLIC5 CLIP1 CLIP2 CLK1 CLK2 CLK3 CLK4 CLMN CLN5 CLN6 CLNS1A CLOCK CLP1 CLPB CLPP CLPTM1 CLPTM1L CLPX CLSPN CLSTN2 CLSTN3 CLTB CLTC
CLTCL1 CLU CLUH CLUL1 CLYBL CMBL CMC1 CMC4 CMIP CMPK1 CMSS1 CMTM3 CMTM4 CMTM6 CMTM7 CMTR1 CMTR2 CNBD2 CNBP CNDP2 CNEP1R1 CNGA1 CNGA4 CNIH1 CNIH2
CNIH3 CNIH4 CNKSR1 CNN1 CNN2 CNNM2 CNNM3 CNNM4 CNOT1 CNOT10 CNOT11 CNOT12 CNOT2 CNOT4 CNOT6 CNOT6L CNOT7 CNOT8 CNOT9 CNP CNPPD1 CNPY2 CNST CNTD1 CNTLN
CNTN4 CNTN5 CNTNAP2 CNTRL CNTROB COA1 COA3 COA4 COA5 COA6 COA7 COA8 COASY COBLL1 COCH COG1 COG2 COG3 COG5 COG7 COG8 COIL COL19A1 COL20A1 COL21A1
COL22A1 COL26A1 COL2A1 COL6A1 COL9A2 COLGALT1 COLGALT2 COMMD1 COMMD10 COMMD2 COMMD3 COMMD3-BMI1 COMMD4 COMMD5 COMMD6 COMMD7 COMMD8 COMMD9 COMT COMTD1 COP1 COPB1 COPB2 COPG1 COPG2
COPS2 COPS3 COPS4 COPS5 COPS6 COPS7A COPS7B COPS8 COPS9 COPZ1 COPZ2 COQ10A COQ10B COQ4 COQ5 COQ6 COQ7 COQ8B COQ9 CORIN CORO1A CORO1B CORO1C CORO2A CORO6
CORO7 CORO7-PAM16 COTL1 COX10 COX14 COX15 COX16 COX17 COX19 COX20 COX4I1 COX4I2 COX5A COX5B COX6A1 COX6B2 COX6C COX7A2 COX7A2L COX7C COX8A COXFA4 COXFA4L2 CPA1 CPAMD8
CPAP CPD CPE CPEB2 CPEB3 CPEB4 CPED1 CPLANE1 CPLANE2 CPLX2 CPNE1 CPNE2 CPNE4 CPNE5 CPNE8 CPOX CPPED1 CPQ CPS1 CPSF1 CPSF3 CPSF4 CPSF6 CPSF7 CPT1A
CPT1C CPT2 CPVL CPZ CR2 CRACD CRACDL CRACR2B CRADD CRAMP1 CRAT CRBN CRCP CREB1 CREB3 CREB3L1 CREB3L4 CREB5 CREBBP CREBL2 CREBRF CREBZF CREG1 CREG2 CRELD1
CRELD2 CREM CRHR1 CRIM1 CRIP3 CRIPT CRISPLD1 CRISPLD2 CRK CRKL CRLF1 CRLF3 CRLS1 CRNKL1 CROT CRPPA CRTAP CRTC1 CRTC2 CRTC3 CRY1 CRY2 CRYBG3 CRYL1 CRYM
CRYZ CRYZL1 CS CSAD CSF1 CSGALNACT1 CSGALNACT2 CSK CSKMT CSNK1A1 CSNK1D CSNK1E CSNK1G1 CSNK1G2 CSNK1G3 CSNK2A2 CSNK2B CSPG4 CSPP1 CSRNP1 CSRNP2 CSRP1 CSRP2 CSTB CSTF1
CSTF2 CSTF3 CSTPP1 CT62 CTBP1 CTBP2 CTBS CTC1 CTCF CTDP1 CTDSP1 CTDSP2 CTDSPL2 CTF1 CTH CTHRC1 CTIF CTNNB1 CTNNBIP1 CTNNBL1 CTNND1 CTNND2 CTNS CTPS2 CTR9
CTSA CTSB CTSH CTSL CTSO CTSV CTSZ CTTN CTTNBP2NL CTU1 CTU2 CUEDC1 CUEDC2 CUL1 CUL2 CUL3 CUL4A CUL4B CUL5 CUL7 CUL9 CUTC CUX1 CWC15 CWC22
CWC25 CWC27 CWF19L2 CXADR CXCL12 CXCL16 CXCL2 CXCL3 CXCR4 CXorf38 CXorf58 CXXC1 CXXC5 CYB561A3 CYB561D1 CYB561D2 CYB5A CYB5B CYB5D1 CYB5D2 CYB5R3 CYB5R4 CYBRD1 CYC1 CYCS
CYFIP1 CYFIP2 CYLD CYP11A1 CYP1B1 CYP20A1 CYP24A1 CYP26A1 CYP26B1 CYP27A1 CYP27B1 CYP2D6 CYP2E1 CYP2R1 CYP2U1 CYP39A1 CYP46A1 CYP4F11 CYP4F12 CYP4V2 CYREN CYRIA CYRIB CYSTM1 CYTH2
CYTH3 CZIB DAAM1 DAAM2 DAB1 DAB2 DAB2IP DACH2 DACT1 DACT3 DAD1 DAG1 DAGLA DAGLB DALRD3 DAO DAP DAPK1 DAPK2 DAPK3 DARS1 DAXX DAZAP1 DAZAP2 DBF4
DBI DBN1 DBNDD1 DBNDD2 DBNL DBP DBT DCAF11 DCAF12 DCAF13 DCAF15 DCAF16 DCAF17 DCAF4 DCAF5 DCAF6 DCAF7 DCAKD DCBLD1 DCBLD2 DCDC2 DCHS2 DCK DCLK2 DCLRE1A
DCLRE1B DCP1A DCP1B DCP2 DCPH1 DCPS DCTD DCTN1 DCTN2 DCTN3 DCTN4 DCTN5 DCTN6 DCTPP1 DCUN1D1 DCUN1D2 DCUN1D3 DCUN1D4 DCUN1D5 DCXR DDAH1 DDAH2 DDB1 DDHD1 DDHD2
DDI2 DDIAS DDIT3 DDIT4 DDOST DDRGK1 DDX10 DDX11 DDX17 DDX18 DDX19A DDX19B DDX21 DDX23 DDX24 DDX25 DDX27 DDX31 DDX39A DDX39B DDX3X DDX3Y DDX41 DDX42 DDX46
DDX47 DDX49 DDX5 DDX50 DDX51 DDX52 DDX53 DDX54 DDX55 DDX56 DDX59 DDX6 DDX60L DECR1 DECR2 DEDD2 DEF6 DEF8 DEGS1 DEK DELE1 DEMA1 DENND11 DENND1A DENND1B
DENND2A DENND2B DENND2C DENND3 DENND4A DENND4B DENND4C DENND5A DENND5B DENND6A DENND6B DENR DEPDC1B DEPDC4 DEPDC5 DEPDC7 DEPTOR DERA DERL1 DERL2 DERL3 DERPC DESI2 DET1 DEXI
DFFA DFFB DGAT1 DGAT2 DGCR2 DGCR6L DGCR8 DGKA DGKD DGKE DGKG DGKH DGKI DGKK DGKQ DGKZ DGLUCY DGUOK DHCR24 DHCR7 DHDDS DHDH DHFR DHFR2 DHODH
DHPS DHRS1 DHRS11 DHRS12 DHRS13 DHRS2 DHRS3 DHRS4L2 DHRS7 DHRSX DHTKD1 DHX15 DHX29 DHX30 DHX34 DHX35 DHX36 DHX37 DHX38 DHX40 DHX58 DHX9 DIABLO DIAPH1 DIAPH2
DIAPH3 DICER1 DIDO1 DIMT1 DIP2A DIP2B DIP2C DIPK1A DIPK2A DIRAS3 DIS3 DIS3L DIS3L2 DISC1 DISP2 DISP3 DIXDC1 DKC1 DKK1 DKK2 DKKL1 DLAT DLC1 DLD DLEU1
DLG1 DLG2 DLG4 DLGAP1 DLGAP4 DLGAP5 DLK1 DLK2 DLL1 DLL3 DLL4 DLST DLX1 DLX2 DLX3 DLX4 DLX6 DMAC2 DMAC2L DMAP1 DMBX1 DMD DMGDH DMKN DMPK
DMRT2 DMTF1 DMTN DMWD DMXL1 DMXL2 DNA2 DNAAF1 DNAAF10 DNAAF11 DNAAF19 DNAAF3 DNAAF4 DNAAF5 DNAAF8 DNAAF9 DNAH10 DNAH12 DNAH14 DNAH2 DNAH6 DNAH7 DNAH8 DNAH9 DNAI1
DNAI3 DNAI4 DNAI7 DNAJA1 DNAJA2 DNAJA3 DNAJB1 DNAJB11 DNAJB12 DNAJB13 DNAJB14 DNAJB2 DNAJB4 DNAJB5 DNAJB6 DNAJB9 DNAJC1 DNAJC10 DNAJC13 DNAJC16 DNAJC17 DNAJC18 DNAJC19 DNAJC2 DNAJC21
DNAJC24 DNAJC27 DNAJC28 DNAJC3 DNAJC6 DNAL1 DNALI1 DNASE1 DNASE1L1 DNASE2 DND1 DNER DNHD1 DNLZ DNM1 DNM1L DNM2 DNMBP DNMT1 DNMT3A DNMT3B DNPEP DNPH1 DNTTIP1 DNTTIP2
DOC2A DOCK1 DOCK11 DOCK4 DOCK7 DOCK8 DOCK9 DOHH DOK1 DOK4 DOK6 DOLK DONSON DOP1A DOP1B DORIP1 DOT1L DPAGT1 DPCD DPEP1 DPF1 DPF2 DPF3 DPH1 DPH3
DPH5 DPH6 DPH7 DPM1 DPP10 DPP4 DPP7 DPP8 DPP9 DPY19L1 DPY19L3 DPY19L4 DPY30 DPYD DPYSL2 DPYSL3 DR1 DRAM1 DRAM2 DRAP1 DRAXIN DRC10 DRC3 DRC4 DRC5
DRC8 DRC9 DRG1 DRG2 DROSHA DSC2 DSCAML1 DSCC1 DSE DSG2 DSN1 DSP DST DSTN DSTYK DTD1 DTD2 DTL DTNA DTNB DTWD1 DTWD2 DTX3L DTYMK DUOX2
DUOXA2 DUS1L DUS2 DUS3L DUS4L DUSP1 DUSP11 DUSP12 DUSP14 DUSP16 DUSP18 DUSP19 DUSP28 DUSP3 DUSP4 DUSP5 DUSP6 DUSP7 DUSP9 DUT DVL1 DVL2 DVL3 DXO DYM
DYNC1H1 DYNC1I1 DYNC1I2 DYNC1LI1 DYNC1LI2 DYNC2H1 DYNC2I2 DYNC2LI1 DYNLL1 DYNLRB1 DYNLRB2 DYNLT2 DYNLT2B DYNLT3 DYNLT4 DYRK1A DYRK3 DYRK4 DYSF DZANK1 DZIP1 DZIP1L DZIP3 E2F1 E2F2
E2F3 E2F4 E2F5 E2F6 E2F7 E2F8 E4F1 EAF2 EAPP EARS2 EBAG9 EBF3 EBF4 EBNA1BP2 EBPL ECD ECE1 ECE2 ECEL1 ECH1 ECHDC1 ECHDC2 ECHS1 ECI1 ECI2
ECPAS ECSIT ECT2 EDA EDC3 EDC4 EDEM2 EDEM3 EDF1 EDN1 EDRF1 EEA1 EED EEF1A1 EEF1A2 EEF1AKMT2 EEF1AKMT3 EEF1AKMT4 EEF1AKMT4-ECE2 EEF1B2 EEF1D EEF1E1 EEF1E1-BLOC1S5 EEF1G EEF2
EEF2K EEF2KMT EEIG1 EEIG2 EEPD1 EFCAB10 EFCAB11 EFCAB12 EFCAB13 EFCAB14 EFCAB5 EFCAB7 EFEMP2 EFHB EFHC1 EFHD1 EFL1 EFNA1 EFNA2 EFNA3 EFNA4 EFNB1 EFNB2 EFR3A EFR3B
EFTUD2 EGLN2 EGLN3 EGR1 EGR2 EGR3 EGR4 EHBP1 EHD1 EHD2 EHD4 EHF EHHADH EHMT1 EHMT2 EI24 EID1 EID2B EIF1 EIF1AD EIF1AX EIF1B EIF2A EIF2AK1 EIF2AK2
EIF2AK4 EIF2B1 EIF2B3 EIF2B4 EIF2B5 EIF2D EIF2S1 EIF2S2 EIF3A EIF3B EIF3D EIF3E EIF3F EIF3G EIF3H EIF3I EIF3J EIF3K EIF3L EIF3M EIF4A1 EIF4A2 EIF4A3 EIF4B EIF4E
EIF4E2 EIF4EBP3 EIF4ENIF1 EIF4G1 EIF4G2 EIF4H EIF5 EIF5A EIF5A2 EIF5B EIPR1 ELAC1 ELAC2 ELAPOR1 ELAPOR2 ELAVL1 ELF1 ELF2 ELF3 ELK1 ELK4 ELL ELL2 ELL3 ELMO1
ELMOD1 ELMOD2 ELMOD3 ELN ELOA ELOC ELOF1 ELOVL1 ELOVL2 ELOVL3 ELOVL5 ELOVL6 ELP1 ELP2 ELP3 ELP4 ELP6 EMC10 EMC2 EMC3 EMC4 EMC7 EMC8 EMC9 EMD
EME1 EME2 EMG1 EMID1 EMILIN1 EMILIN2 EMILIN3 EML1 EML2 EML3 EML4 EML5 EML6 EMP2 EMSY EMX1 EMX2 ENAH ENC1 ENDOG ENDOV ENGASE ENHO ENKD1 ENKUR
ENO1 ENO2 ENO3 ENOPH1 ENOSF1 ENPP1 ENPP3 ENPP4 ENSA ENTPD2 ENTPD4 ENTPD5 ENTPD6 ENTPD7 ENTPD8 ENTR1 ENTREP2 ENTREP3 ENY2 EOGT EOLA1 EOLA2 EOMES EP300 EP400P1
EPAS1 EPB41L2 EPB41L4B EPB41L5 EPC1 EPC2 EPCAM EPG5 EPHA10 EPHA3 EPHA5 EPHB1 EPHB3 EPHB4 EPHB6 EPHX1 EPHX2 EPM2A EPM2AIP1 EPN1 EPO EPOR EPRS1 EPS15 EPS15L1
EPS8 EPS8L1 EPSTI1 ERAL1 ERAP1 ERBB2 ERBB3 ERBIN ERC1 ERCC1 ERCC3 ERCC5 ERCC6 ERCC6L ERCC6L2 ERCC8 EREG ERG28 ERH ERI1 ERI2 ERI3 ERICH1 ERICH5 ERICH6
ERLEC1 ERLIN1 ERLIN2 ERLN ERMAP ERMARD ERMP1 ERN1 ERN2 ERO1A ERP29 ERP44 ERRFI1 ERVK3-1 ERVMER34-1 ESAM ESCO1 ESCO2 ESD ESF1 ESPL1 ESPN ESPNL ESR1 ESR2
ESRP2 ESRRA ESRRB ESS2 ESYT1 ESYT2 ESYT3 ETAA1 ETF1 ETFA ETFBKMT ETFDH ETFRF1 ETHE1 ETNK1 ETNPPL ETS2 ETV1 ETV2 ETV3 ETV4 ETV5 ETV6 ETV7 EVA1A
EVA1B EVC EVI5 EVI5L EVL EWSR1 EXD2 EXD3 EXO1 EXO5 EXOC1 EXOC1L EXOC2 EXOC3 EXOC4 EXOC5 EXOC6 EXOC6B EXOC7 EXOC8 EXOG EXOSC2 EXOSC3 EXOSC4 EXOSC5
EXOSC6 EXOSC7 EXOSC8 EXOSC9 EXT1 EXT2 EXTL1 EXTL2 EXTL3 EYA1 EYA3 EYA4 EZH1 EZH2 EZR F10 F11R F12 F2 F2R F2RL1 F8 FA2H FAABTP FAAH
FAAP100 FAAP20 FABP3 FADS1 FADS2 FADS3 FAF2 FAHD1 FAHD2A FAHD2B FAIM FAM107B FAM110A FAM111A FAM111B FAM114A2 FAM117A FAM117B FAM120A FAM120AOS FAM120B FAM120C FAM133A FAM133B FAM135A
FAM13A FAM13C FAM149B1 FAM151B FAM156A FAM161A FAM162A FAM163A FAM167A FAM168A FAM168B FAM169A FAM171A2 FAM171B FAM174B FAM177A1 FAM181B FAM182B FAM184A FAM185A FAM186A FAM187A FAM193A FAM193B FAM199X
FAM204A FAM20A FAM20B FAM20C FAM216A FAM217B FAM219A FAM220A FAM222A FAM222B FAM227A FAM227B FAM228A FAM228B FAM229B FAM234A FAM237A FAM241A FAM24B FAM3A FAM3B FAM3C FAM43A FAM47E FAM53A
FAM53B FAM53C FAM76B FAM78A FAM78B FAM81A FAM86B1 FAM86C1P FAM8A1 FAM91A1 FAN1 FANCA FANCB FANCC FANCD2 FANCE FANCL FANK1 FAR1 FARP1 FARP2 FARS2 FAS FASN FASTK
FASTKD1 FASTKD2 FASTKD3 FASTKD4 FASTKD5 FAT1 FAT4 FAU FAXC FBF1 FBH1 FBL FBLIM1 FBLN1 FBN1 FBN3 FBRS FBXL12 FBXL13 FBXL14 FBXL15 FBXL16 FBXL17 FBXL18 FBXL19
FBXL2 FBXL20 FBXL4 FBXL5 FBXL6 FBXL7 FBXL8 FBXO10 FBXO11 FBXO15 FBXO17 FBXO2 FBXO21 FBXO22 FBXO24 FBXO28 FBXO3 FBXO30 FBXO31 FBXO33 FBXO34 FBXO36 FBXO38 FBXO4 FBXO41
FBXO42 FBXO43 FBXO44 FBXO45 FBXO46 FBXO48 FBXO5 FBXO6 FBXO7 FBXO8 FBXO9 FBXW11 FBXW2 FBXW7 FBXW8 FBXW9 FCF1 FCHO2 FCHSD1 FCRL5 FCRLB FCSK FDFT1 FDPS FDXACB1
FDXR FECH FEM1B FEN1 FER FERMT1 FERMT2 FERRY3 FEZ1 FFAR4 FGD3 FGD4 FGD6 FGF11 FGF18 FGF20 FGF5 FGF9 FGFR1 FGFR1OP2 FGFR2 FGFR3 FGFR4 FGFRL1 FGGY
FH FHAD1 FHIP1A FHIP1B FHIP2B FHIT FHL2 FHOD1 FIBP FIG4 FIGN FIGNL1 FILIP1 FILIP1L FIP1L1 FIRRM FIS1 FITM2 FIZ1 FJX1 FKBP14 FKBP15 FKBP1A FKBP2 FKBP3
FKBP4 FKBP5 FKBP7 FKBP8 FKBP9 FKTN FLCN FLII FLNA FLOT1 FLOT2 FLT3 FLT3LG FLT4 FLVCR1 FLVCR2 FLYWCH1 FLYWCH2 FMC1 FMN2 FMNL3 FMO5 FN3K FN3KRP FNBP1
FNBP4 FNDC1 FNDC3A FNDC3B FNIP2 FNTA FNTB FOLR3 FOSB FOSL1 FOSL2 FOXA1 FOXA2 FOXA3 FOXC1 FOXD1 FOXD3 FOXJ1 FOXK2 FOXM1 FOXN2 FOXN3 FOXO1 FOXO3 FOXO6
FOXP1 FOXP4 FOXQ1 FOXRED1 FOXRED2 FPGS FPGT FRA10AC1 FRAS1 FRAT1 FREM1 FRG1 FRMD1 FRMD3 FRMD6 FRMD8 FRRS1 FRS3 FRY FRZB FSAF1 FSCN1 FSD1L FSIP1 FSIP2
FST FSTL3 FSTL5 FTCDNL1 FTH1 FTL FTO FTSJ1 FTSJ3 FUBP1 FUBP3 FUCA1 FUNDC1 FUNDC2 FURIN FUS FUT5 FUT8 FUZ FXN FXR1 FXR2 FXYD1 FXYD5 FYB2
FYCO1 FYN FYRD1 FYTTD1 FZD1 FZD3 FZD4 FZD5 FZD6 FZD7 FZD8 FZD9 FZR1 G0S2 G2E3 G3BP1 G3BP2 G6PC3 G6PD GAA GAB1 GAB2 GABARAP GABARAPL1 GABARAPL2
GABBR1 GABPB1 GABPB2 GABRB3 GABRE GABRQ GAD1 GADD45A GADD45GIP1 GADL1 GAK GAL3ST1 GALC GALE GALK2 GALNS GALNT1 GALNT10 GALNT11 GALNT12 GALNT13 GALNT16 GALNT18 GALNT4 GALNT7
GALT GAMT GAN GANAB GANC GAPDH GAREM1 GAREM2 GARIN5A GARNL3 GARRE1 GARS1 GART GAS2 GAS2L1 GAS2L3 GAS6 GASK1A GASK1B GATA1 GATA2 GATA4 GATA5 GATA6 GATAD1
GATAD2A GATC GATD3B GATM GBA2 GBF1 GBX1 GBX2 GCA GCAT GCC1 GCC2 GCDH GCFC2 GCH1 GCLC GCLM GCN1 GCNT1 GCSH GDAP1 GDAP1L1 GDAP2 GDE1 GDF15
GDF5 GDF6 GDF7 GDI1 GDI2 GDNF GDPD1 GDPD2 GDPD3 GDPD5 GEM GEMIN2 GEMIN4 GEMIN5 GEMIN6 GEMIN7 GEMIN8 GEN1 GET1 GET3 GET4 GFER GFI1 GFI1B GFM1
GFM2 GFOD1 GFOD2 GFPT1 GFUS GGA1 GGA2 GGA3 GGACT GGCT GGCX GGH GGNBP2 GGPS1 GGT7 GHITM GHR GID4 GID8 GIGYF2 GIN1 GINM1 GINS2 GINS3 GINS4
GIPC1 GIPC2 GIPR GIT1 GIT2 GJB1 GJB2 GJC1 GJC2 GJC3 GK GK5 GKAP1 GLB1 GLB1L GLB1L2 GLCCI1 GLCE GLDC GLDN GLE1 GLG1 GLI1 GLI3 GLI4
GLIPR1L2 GLIPR2 GLIS2 GLMN GLMP GLO1 GLOD4 GLRB GLRX2 GLS GLS2 GLT8D1 GLT8D2 GLTP GLTPD2 GLUD1 GLUL GLYCTK GLYR1 GM2A GMCL1 GMDS GMEB1 GMEB2 GMFB
GMNC GMNN GMPPB GMPR2 GMPS GNA11 GNA12 GNAI1 GNAI2 GNAI3 GNAL GNAO1 GNAQ GNAT2 GNAZ GNB1 GNB1L GNB2 GNB4 GNB5 GNE GNG2 GNG4 GNG5 GNGT1
GNL1 GNL2 GNL3 GNL3L GNMT GNPAT GNPDA1 GNPDA2 GNPNAT1 GNPTAB GNPTG GNS GOLGA1 GOLGA2 GOLGA3 GOLGA4 GOLGA5 GOLGA7 GOLGA7B GOLGA8A GOLGA8B GOLGB1 GOLIM4 GOLPH3 GOLPH3L
GOLT1A GON4L GON7 GOPC GORAB GORASP1 GORASP2 GOSR1 GOSR2 GOT2 GPAA1 GPALPP1 GPAM GPANK1 GPAT3 GPAT4 GPATCH11 GPATCH2 GPATCH2L GPATCH4 GPBP1 GPBP1L1 GPC1 GPC2 GPC5
